Organism: Homo sapiens
Source: Gene Ontology annotations
Aspect: biological process
Evidence codes: IEA electronic annotation; ISS sequence or structural similarity

Genes annotated directly (1):
- MEGF10 (multiple EGF like domains 10): involved in, ISS; IEA

GO term: skeletal muscle satellite cell proliferation
The multiplication or reproduction of satellite cells, resulting in the expansion of the cell population. Satellite cells are quiescent cells that are located between the basal lamina and the plasmalemma of the muscle fiber, which are the main contributors to postnatal muscle growth. In adult muscle, satellite cells become activated to divide and differentiate in response to muscle damage.
Identifier: GO:0014841
Parent terms: is a skeletal muscle cell proliferation
